Organism: Homo sapiens
Source: Harmonizome dataset HMDB Metabolites of Enzymes
Set type: metabolite
Association: protein-metabolite associations by manual literature curation
Measurement: association by literature curation

Genes (34):
- CD36 (CD36 molecule (CD36 blood group))
- APOE (apolipoprotein E)
- PNLIP (pancreatic lipase)
- DGAT2 (diacylglycerol O-acyltransferase 2)
- DGAT1 (diacylglycerol O-acyltransferase 1)
- LIPG (lipase G, endothelial type)
- MOGAT1 (monoacylglycerol O-acyltransferase 1)
- PNLIPRP2 (pancreatic lipase related protein 2 (gene/pseudogene))
- LIPC (lipase C, hepatic type)
- SLC27A1 (solute carrier family 27 member 1)
- P4HB (prolyl 4-hydroxylase subunit beta)
- PLB1 (phospholipase B1)
- MOGAT2 (monoacylglycerol O-acyltransferase 2)
- APOC3 (apolipoprotein C3)
- MOGAT3 (monoacylglycerol O-acyltransferase 3)
- CPT1A (carnitine palmitoyltransferase 1A)
- APOA1 (apolipoprotein A1)
- PNLIPRP1 (pancreatic lipase related protein 1)
- APOB (apolipoprotein B)
- MGLL (monoglyceride lipase)
- CES1 (carboxylesterase 1)
- APOA5 (apolipoprotein A5)
- LIPA (lipase A, lysosomal acid type)
- LIPF (lipase F, gastric type)
- CPT1B (carnitine palmitoyltransferase 1B)
- PNPLA3 (patatin like domain 3, 1-acylglycerol-3-phosphate O-acyltransferase)
- APOA4 (apolipoprotein A4)
- CETP (cholesteryl ester transfer protein)
- LPL (lipoprotein lipase)
- CEL (carboxyl ester lipase)
- LIPE (lipase E, hormone sensitive type)
- MTTP (microsomal triglyceride transfer protein)
- CPT2 (carnitine palmitoyltransferase 2)
- PNPLA4 (patatin like domain 4, phospholipase and triacylglycerol lipase)

Gene list: TG(14:0/22:5(4Z,7Z,10Z,13Z,16Z)/20:3n6)
Link: http://www.hmdb.ca/metabolites/HMDB42739
